Organism: Rattus norvegicus
Source: miEAA, GO Annotations indirect mature

microRNAs (15):
- rno-miR-141-3p
- rno-miR-92a-3p
- rno-let-7b-5p
- rno-let-7d-3p
- rno-miR-223-3p
- rno-miR-1-3p
- rno-miR-138-5p
- rno-let-7i-5p
- rno-miR-129-5p
- rno-miR-382-5p
- rno-miR-185-5p
- rno-miR-320-3p
- rno-let-7a-5p
- rno-miR-378a-5p
- rno-let-7c-5p

microRNA set: double-stranded RNA binding (GO:0003725)
